Organism: Homo sapiens
Source: Harmonizome dataset Pathway Commons Protein-Protein Interactions
Set type: interacting protein
Association: protein-protein associations from low-throughput or high-throughput protein-protein interaction data
Measurement: association by data aggregation

Genes (68):
AKT3, ABL1, CDKN2A, YWHAQ, CSNK1A1, MYC, SFN, ARF1, KPNA3, TAF1, PPP1CA, SMAD3, RCHY1, TP73, RPS15, UBA52, DHFR, HSP90AA1, RPL37, MNAT1, UBE2D3, PPP1CC, YWHAG, PRKAA1, CDK1,
CDKN1A, YWHAZ, USP7, AKT2, HSP90AB1, EP300, USP2, TRIM55, CASP3, E2F1, COP1, RPS20, UBE2D1, TP63, ATM, UBE2D2, AKT1, BCL2, MKRN3, PPP1CB, YWHAH, LRSAM1, RB1, MTBP, UBA1,
ATR, MDM2, APP, SMAD4, YWHAB, DAXX, CHEK2, TP53, PSMD2, PSMC5, UBC, PSMD10, RASSF1, RFFL, TRIM46, SUMO1, CHEK1, YWHAE

Gene set: MDM4
MDM4, p53 regulator. This gene encodes a nuclear protein that contains a p53 binding domain at the N-terminus and a RING finger domain at the C-terminus, and shows structural similarity to p53-binding protein MDM2. Both proteins bind the p53 tumor suppressor protein and inhibit its activity, and have been shown to be overexpressed in a variety of human cancers. However, unlike MDM2 which degrades p53, this protein inhibits p53 by binding its transcriptional activation domain. This protein also interacts with MDM2 protein via the RING finger domain, and inhibits the latter's degradation. So this protein can reverse MDM2-targeted degradation of p53, while maintaining suppression of p53 transactivation and apoptotic functions. Alternatively spliced transcript variants encoding different isoforms have been noted for this gene. [provided by RefSeq, Feb 2011] (NCBI Entrez Gene Database, 4194)
Link: http://www.ncbi.nlm.nih.gov/gene/4194
